# epidemic

Organism: Homo sapiens
Source: Harmonizome dataset GeneRIF Biological Term Annotations
Set type: biological term
Association: gene-biological term associations from literature-supported statements describing functions of genes
Measurement: association by literature curation

Genes (7):
- CCL3L1 (C-C motif chemokine ligand 3 like 1)
- CCR5 (C-C motif chemokine receptor 5)
- FOXO1 (forkhead box O1)
- HLA-B (major histocompatibility complex, class I, B)
- HLA-F (major histocompatibility complex, class I, F)
- MTOR (mechanistic target of rapamycin kinase)
- NR1I2 (nuclear receptor subfamily 1 group I member 2)
